Organism: Homo sapiens
Source: Enrichr library ClinVar 2025
Set type: genes associated with a disease
Resource: https://www.ncbi.nlm.nih.gov/clinvar/

Genes (10):
ATM, BARD1, BRCA1, BRCA2, CDKN2A, NRAS, PALB2, SMAD4, STK11, TP53

Gene list: FAMILIAL PANCREATIC CARCINOMA
